microRNA set: chr7 144584235 144629110
Species: Rattus norvegicus
Database: miEAA, miRBase Cluster precursor

microRNAs (2):
- rno-mir-196a
- rno-mir-615
